Organism: Nakaseomyces glabratus CBS 138
Source: Gene Ontology annotations
Aspect: molecular function
Evidence codes: IEA electronic annotation

Genes annotated directly (1):
- CAGL0D00528g: enables, IEA

GO term: enoyl-[acyl-carrier-protein] reductase (NADH) activity
Catalysis of the reaction: a 2,3-saturated acyl-[ACP] + NAD+ = a (2E)-enoyl-[ACP] + H+ + NADH.
Identifier: GO:0004318
Parent terms: is a enoyl-[acyl-carrier-protein] reductase [NAD(P)H] activity
